Set: positive regulation of transferase activity (GO:0051347)
Species: Danio rerio
Database: FishEnrichr library GO Biological Process 2018
Set type: genes annotated to a Gene Ontology biological process

Genes (51):
ror1, ddr2b, ntrk3a, LOC100329589, pdgfra, kdrl, ltk, dcun1d1, alk, ntrk3b, tyro3, ephb4b, ret, epha4a, ddr1, flt4, ephb4a, fgfr1a, epha3, dcun1d2a, ddr2l, ryk, lmtk2, si:ch73-40a2, ros1,
igf1ra, musk, flt1, ube2nb, tek, ntrk2b, fgfr1b, epha7, ddr2a, ephb2a, epha4b, epha8, ntrk2a, nvl, epha4l, mertka, epha6, igf1rb, erbb2, ephb2b, ror2, flt3, dcun1d4, dcun1d2b, dcun1d5,
dcun1d3
